Transcription factor: KMT2A (lysine methyltransferase 2A) (part 1 of 5)
Species: Homo sapiens
Database: TFLink, small- and large-scale evidence

Targets (16609):
A1BG, A1CF, A2M, A2ML1, A3GALT2, A4GALT, AAAS, AACS, AADAT, AAGAB, AAK1, AAMDC, AAMP, AANAT, AAR2, AARD, AARS1, AARS2, AARSD1, AASDH, AASDHPPT, AATF, ABAT, ABCA1, ABCA10,
ABCA13, ABCA2, ABCA3, ABCA4, ABCA5, ABCA6, ABCA7, ABCA8, ABCA9, ABCB1, ABCB10, ABCB11, ABCB4, ABCB5, ABCB6, ABCB7, ABCB8, ABCB9, ABCC1, ABCC10, ABCC11, ABCC12, ABCC3, ABCC4, ABCC5,
ABCC8, ABCC9, ABCD1, ABCD2, ABCD3, ABCD4, ABCE1, ABCF1, ABCF2, ABCF3, ABCG1, ABCG2, ABCG4, ABHD1, ABHD10, ABHD11, ABHD12, ABHD12B, ABHD13, ABHD14A, ABHD14A-ACY1, ABHD14B, ABHD15, ABHD16A, ABHD16B,
ABHD17A, ABHD17B, ABHD17C, ABHD18, ABHD2, ABHD3, ABHD4, ABHD5, ABHD6, ABHD8, ABI1, ABI2, ABI3, ABITRAM, ABL1, ABL2, ABLIM1, ABLIM2, ABLIM3, ABR, ABRACL, ABRAXAS1, ABRAXAS2, ABT1, ABTB1,
ABTB2, ABTB3, ACAA1, ACAA2, ACACA, ACACB, ACAD10, ACAD11, ACAD8, ACAD9, ACADL, ACADM, ACADS, ACADSB, ACADVL, ACAN, ACAP1, ACAP2, ACAP3, ACAT1, ACAT2, ACBD3, ACBD4, ACBD5, ACBD6,
ACBD7, ACCS, ACD, ACE, ACER1, ACER2, ACER3, ACHE, ACIN1, ACKR1, ACKR2, ACKR3, ACKR5, ACLY, ACO1, ACO2, ACOT1, ACOT11, ACOT12, ACOT13, ACOT2, ACOT4, ACOT7, ACOT8, ACOT9,
ACOX1, ACOX2, ACOX3, ACOXL, ACP1, ACP2, ACP3, ACP4, ACP5, ACP6, ACP7, ACR, ACRBP, ACSBG1, ACSBG2, ACSF2, ACSF3, ACSL1, ACSL3, ACSL4, ACSL5, ACSL6, ACSM1, ACSM3, ACSM4,
ACSS1, ACSS2, ACSS3, ACTA1, ACTA2, ACTB, ACTG1, ACTG2, ACTL6A, ACTL6B, ACTL7A, ACTL8, ACTMAP, ACTN1, ACTN2, ACTN3, ACTN4, ACTR10, ACTR1A, ACTR1B, ACTR2, ACTR3, ACTR3B, ACTR3C, ACTR5,
ACTR6, ACTR8, ACTRT2, ACTRT3, ACVR1, ACVR1B, ACVR1C, ACVR2A, ACVR2B, ACVRL1, ACY1, ACY3, ACYP1, ACYP2, ADA, ADA2, ADAD1, ADAD2, ADAM10, ADAM11, ADAM12, ADAM15, ADAM17, ADAM18, ADAM19,
ADAM2, ADAM22, ADAM23, ADAM28, ADAM30, ADAM32, ADAM33, ADAM8, ADAM9, ADAMDEC1, ADAMTS1, ADAMTS10, ADAMTS12, ADAMTS13, ADAMTS14, ADAMTS15, ADAMTS16, ADAMTS17, ADAMTS18, ADAMTS19, ADAMTS2, ADAMTS20, ADAMTS3, ADAMTS4, ADAMTS5,
ADAMTS6, ADAMTS7, ADAMTS9, ADAMTSL1, ADAMTSL2, ADAMTSL3, ADAMTSL4, ADAMTSL5, ADAP1, ADAP2, ADAR, ADARB1, ADARB2, ADAT1, ADAT2, ADAT3, ADCK1, ADCK2, ADCK5, ADCY1, ADCY2, ADCY3, ADCY4, ADCY5, ADCY6,
ADCY7, ADCY8, ADCY9, ADCYAP1, ADCYAP1R1, ADD1, ADD2, ADD3, ADGB, ADGRA1, ADGRA2, ADGRA3, ADGRB1, ADGRB2, ADGRB3, ADGRD1, ADGRD2, ADGRE1, ADGRE2, ADGRE3, ADGRE5, ADGRF2P, ADGRF3, ADGRG1, ADGRG2,
ADGRG3, ADGRG4, ADGRG5, ADGRG6, ADGRL1, ADGRL2, ADGRL3, ADGRL4, ADGRV1, ADH4, ADH5, ADH7, ADHFE1, ADI1, ADIPOQ, ADIPOR1, ADIPOR2, ADIRF, ADISSP, ADK, ADM, ADM2, ADM5, ADNP, ADNP2,
ADO, ADORA1, ADORA2A, ADORA2B, ADORA3, ADPGK, ADPRH, ADPRHL1, ADPRM, ADPRS, ADRA1A, ADRA1B, ADRA1D, ADRA2A, ADRA2B, ADRA2C, ADRB1, ADRM1, ADSL, ADSS1, ADSS2, ADTRP, AEBP1, AEBP2, AEN,
AFAP1, AFAP1L1, AFAP1L2, AFDN, AFF1, AFF2, AFF3, AFF4, AFG1L, AFG2A, AFG2B, AFG3L2, AFMID, AFTPH, AGA, AGAP1, AGAP2, AGAP3, AGAP4, AGAP5, AGAP6, AGBL1, AGBL2, AGBL3, AGBL4,
AGBL5, AGER, AGFG1, AGFG2, AGGF1, AGK, AGL, AGMAT, AGMO, AGO1, AGO2, AGO3, AGO4, AGPAT1, AGPAT2, AGPAT3, AGPAT4, AGPAT5, AGPS, AGR2, AGRN, AGT, AGTPBP1, AGTR1, AGTRAP,
AGXT, AHCTF1, AHCY, AHCYL1, AHCYL2, AHDC1, AHI1, AHNAK, AHNAK2, AHR, AHRR, AHSA1, AHSA2P, AHSG, AHSP, AIDA, AIF1, AIF1L, AIFM1, AIFM2, AIFM3, AIG1, AIM2, AIMP1, AIMP2,
AIP, AIPL1, AIRE, AIRIM, AJAP1, AJM1, AJUBA, AK1, AK2, AK3, AK4, AK5, AK6, AK7, AK8, AK9, AKAIN1, AKAP1, AKAP10, AKAP11, AKAP12, AKAP13, AKAP17A, AKAP19, AKAP3,
AKAP5, AKAP7, AKAP8, AKAP8L, AKAP9, AKIP1, AKIRIN1, AKIRIN2, AKNA, AKNAD1, AKR1A1, AKR1B1, AKR1B15, AKR1C3, AKR1D1, AKR1E2, AKR7A2, AKR7L, AKT1, AKT1S1, AKT2, AKT3, AKTIP, ALAD, ALAS1,
ALAS2, ALCAM, ALDH16A1, ALDH18A1, ALDH1A1, ALDH1A2, ALDH1A3, ALDH1B1, ALDH1L1, ALDH1L2, ALDH2, ALDH3A1, ALDH3A2, ALDH3B1, ALDH3B2, ALDH4A1, ALDH5A1, ALDH6A1, ALDH7A1, ALDH9A1, ALDOA, ALDOC, ALG1, ALG10, ALG10B,
ALG11, ALG12, ALG13, ALG14, ALG1L2, ALG2, ALG3, ALG5, ALG6, ALG8, ALG9, ALK, ALKAL1, ALKAL2, ALKBH1, ALKBH2, ALKBH3, ALKBH4, ALKBH5, ALKBH6, ALKBH7, ALKBH8, ALLC, ALMS1, ALOX12,
ALOX12B, ALOX15, ALOX5, ALOX5AP, ALOXE3, ALPK1, ALPK2, ALPK3, ALPL, ALPP, ALS2CL, ALX1, ALX4, ALYREF, AMACR, AMBP, AMBRA1, AMD1, AMDHD1, AMDHD2, AMER1, AMER2, AMER3, AMFR, AMH,
AMHR2, AMIGO1, AMIGO2, AMIGO3, AMMECR1, AMMECR1L, AMN, AMN1, AMOT, AMOTL1, AMOTL2, AMPD1, AMPD2, AMPD3, AMPH, AMT, AMZ1, AMZ2, ANAPC1, ANAPC10, ANAPC11, ANAPC13, ANAPC15, ANAPC16, ANAPC2,
ANAPC4, ANAPC5, ANAPC7, ANG, ANGEL1, ANGEL2, ANGPT1, ANGPT2, ANGPT4, ANGPTL2, ANGPTL4, ANGPTL6, ANGPTL7, ANGPTL8, ANHX, ANK1, ANK2, ANK3, ANKAR, ANKDD1A, ANKDD1B, ANKEF1, ANKFN1, ANKFY1, ANKH,
ANKHD1, ANKHD1-EIF4EBP3, ANKIB1, ANKK1, ANKLE1, ANKLE2, ANKMY1, ANKMY2, ANKRA2, ANKRD10, ANKRD11, ANKRD12, ANKRD13A, ANKRD13B, ANKRD13C, ANKRD13C-DT, ANKRD13D, ANKRD16, ANKRD17, ANKRD18A, ANKRD18B, ANKRD2, ANKRD20A3P, ANKRD20A4P, ANKRD20A8P,
ANKRD22, ANKRD23, ANKRD24, ANKRD26, ANKRD27, ANKRD28, ANKRD29, ANKRD30A, ANKRD30B, ANKRD30BL, ANKRD31, ANKRD33, ANKRD33B, ANKRD34A, ANKRD34B, ANKRD35, ANKRD36, ANKRD36B, ANKRD36C, ANKRD37, ANKRD39, ANKRD40, ANKRD40CL, ANKRD42, ANKRD44,
ANKRD45, ANKRD46, ANKRD49, ANKRD50, ANKRD52, ANKRD53, ANKRD54, ANKRD55, ANKRD6, ANKRD60, ANKRD63, ANKRD65, ANKRD7, ANKRD9, ANKS1A, ANKS1B, ANKS3, ANKS6, ANKUB1, ANKZF1, ANLN, ANO1, ANO10, ANO2, ANO3,
ANO4, ANO5, ANO6, ANO7, ANO8, ANO9, ANP32A, ANP32B, ANP32E, ANPEP, ANTKMT, ANTXR1, ANTXR2, ANTXRL, ANXA1, ANXA11, ANXA2, ANXA2R, ANXA3, ANXA4, ANXA5, ANXA6, ANXA7, ANXA8, ANXA9,
AOAH, AOC1, AOC3, AOPEP, AOX1, AP1AR, AP1B1, AP1G1, AP1G2, AP1M1, AP1M2, AP1S1, AP1S2, AP1S3, AP2A1, AP2A2, AP2B1, AP2M1, AP2S1, AP3B1, AP3B2, AP3D1, AP3M1, AP3M2, AP3S1,
AP3S2, AP4B1, AP4E1, AP4M1, AP4S1, AP5B1, AP5M1, AP5S1, AP5Z1, APAF1, APBA1, APBA2, APBA3, APBB1, APBB1IP, APBB2, APBB3, APC, APC2, APCDD1, APCDD1L, APEH, APEX1, APEX2, APH1A,
APH1B, API5, APIP, APLF, APLN, APLNR, APLP1, APLP2, APMAP, APOB, APOBEC2, APOBEC3A, APOBEC3B, APOBEC3C, APOBEC3D, APOBEC3F, APOBEC3G, APOBEC3H, APOBEC4, APOBR, APOC1, APOC2, APOC3, APOC4, APOE,
APOL1, APOL2, APOL3, APOL4, APOL6, APOLD1, APOM, APOO, APOOL, APP, APPBP2, APPL1, APPL2, APRT, APTX, AQP1, AQP10, AQP11, AQP12B, AQP3, AQP4, AQP5, AQP6, AQP7, AQP8,
AQP9, AQR, AR, ARAF, ARAP1, ARAP2, ARAP3, ARB2A, ARC, ARCN1, AREG, AREL1, ARF1, ARF3, ARF4, ARF5, ARF6, ARFGAP1, ARFGAP2, ARFGAP3, ARFGEF1, ARFGEF2, ARFGEF3, ARFIP1, ARFIP2,
ARFRP1, ARG1, ARG2, ARGLU1, ARHGAP1, ARHGAP10, ARHGAP11A, ARHGAP11B, ARHGAP12, ARHGAP15, ARHGAP17, ARHGAP18, ARHGAP19, ARHGAP20, ARHGAP21, ARHGAP22, ARHGAP23, ARHGAP24, ARHGAP25, ARHGAP26, ARHGAP27, ARHGAP28, ARHGAP29, ARHGAP30, ARHGAP31,
ARHGAP32, ARHGAP33, ARHGAP35, ARHGAP36, ARHGAP39, ARHGAP4, ARHGAP40, ARHGAP42, ARHGAP44, ARHGAP45, ARHGAP5, ARHGAP6, ARHGAP8, ARHGAP9, ARHGDIA, ARHGDIB, ARHGDIG, ARHGEF1, ARHGEF10, ARHGEF10L, ARHGEF11, ARHGEF12, ARHGEF15, ARHGEF16, ARHGEF17,
ARHGEF18, ARHGEF19, ARHGEF2, ARHGEF25, ARHGEF26, ARHGEF28, ARHGEF3, ARHGEF33, ARHGEF37, ARHGEF38, ARHGEF39, ARHGEF4, ARHGEF40, ARHGEF6, ARHGEF7, ARHGEF9, ARID1A, ARID1B, ARID2, ARID3A, ARID3B, ARID3C, ARID4A, ARID4B, ARID5A,
ARID5B, ARIH1, ARIH2, ARIH2OS, ARK2C, ARK2N, ARL1, ARL10, ARL11, ARL13B, ARL14EP, ARL14EPL, ARL15, ARL16, ARL17A, ARL2, ARL2-SNX15, ARL2BP, ARL3, ARL4A, ARL4C, ARL4D, ARL5A, ARL5B, ARL5C,
ARL6, ARL6IP1, ARL6IP4, ARL6IP5, ARL6IP6, ARL8A, ARL8B, ARLN, ARMC1, ARMC10, ARMC12, ARMC2, ARMC3, ARMC5, ARMC6, ARMC7, ARMC8, ARMC9, ARMCX1, ARMCX2, ARMCX3, ARMCX4, ARMCX5, ARMCX6, ARMH1,
ARMH3, ARMH4, ARNT, ARNT2, ARPC1A, ARPC1B, ARPC2, ARPC3, ARPC4, ARPC4-TTLL3, ARPC5, ARPC5L, ARPIN, ARPIN-AP3S2, ARPP19, ARPP21, ARRB1, ARRB2, ARRDC1, ARRDC2, ARRDC3, ARRDC4, ARSA, ARSB, ARSD,
ARSG, ARSI, ARSJ, ARSK, ARSL, ART3, ART4, ART5, ARTN, ARV1, ARVCF, ARX, AS3MT, ASAH1, ASAH2B, ASAP1, ASAP2, ASAP3, ASB1, ASB10, ASB12, ASB13, ASB14, ASB16, ASB18,
ASB2, ASB3, ASB5, ASB6, ASB7, ASB8, ASCC1, ASCC2, ASCC3, ASCL2, ASCL5, ASDURF, ASF1A, ASF1B, ASGR1, ASGR2, ASH1L, ASH2L, ASIC1, ASIC2, ASIC3, ASIC4, ASL, ASMT, ASMTL,
ASNS, ASNSD1, ASPA, ASPDH, ASPG, ASPH, ASPHD1, ASPHD2, ASPM, ASPN, ASPNAT, ASPRV1, ASPSCR1, ASRGL1, ASS1, ASTE1, ASTL, ASTN1, ASTN2, ASXL1, ASXL2, ASXL3, ASZ1, ATAD1, ATAD2,
ATAD2B, ATAD3A, ATAD3B, ATAD3C, ATAD5, ATAT1, ATCAY, ATE1, ATF1, ATF2, ATF3, ATF4, ATF5, ATF6, ATF6B, ATF7, ATF7-NPFF, ATF7IP, ATF7IP2, ATG10, ATG101, ATG12, ATG13, ATG14, ATG16L1,
ATG16L2, ATG2A, ATG2B, ATG3, ATG4A, ATG4B, ATG4C, ATG4D, ATG5, ATG7, ATG9A, ATG9B, ATIC, ATL1, ATL2, ATL3, ATM, ATMIN, ATN1, ATOH8, ATOSA, ATOSB, ATOX1, ATP10A, ATP10D,
ATP11A, ATP11B, ATP11C, ATP12A, ATP13A1, ATP13A2, ATP13A3, ATP13A4, ATP13A5, ATP1A1, ATP1A2, ATP1A3, ATP1B1, ATP1B2, ATP1B3, ATP23, ATP2A1, ATP2A2, ATP2A3, ATP2B1, ATP2B2, ATP2B3, ATP2B4, ATP2C1, ATP2C2,
ATP4A, ATP4B, ATP5F1A, ATP5F1B, ATP5F1C, ATP5F1D, ATP5F1E, ATP5IF1, ATP5MC1, ATP5MC2, ATP5MC3, ATP5ME, ATP5MF, ATP5MF-PTCD1, ATP5MG, ATP5MGL, ATP5MJ, ATP5MK, ATP5PB, ATP5PD, ATP5PF, ATP5PO, ATP6AP1, ATP6AP1L, ATP6AP2,
ATP6V0A1, ATP6V0A2, ATP6V0A4, ATP6V0B, ATP6V0C, ATP6V0D1, ATP6V0D2, ATP6V0E1, ATP6V0E2, ATP6V1A, ATP6V1B2, ATP6V1C1, ATP6V1C2, ATP6V1D, ATP6V1E1, ATP6V1E2, ATP6V1F, ATP6V1G1, ATP6V1G2, ATP6V1G2-DDX39B, ATP6V1G3, ATP6V1H, ATP7A, ATP7B, ATP8A1,
ATP8A2, ATP8B1, ATP8B2, ATP8B3, ATP8B4, ATP9A, ATP9B, ATPAF1, ATPAF2, ATPSCKMT, ATR, ATRAID, ATRIP, ATRN, ATRNL1, ATRX, ATXN1, ATXN10, ATXN1L, ATXN2, ATXN2L, ATXN3, ATXN7, ATXN7L1, ATXN7L2,
ATXN7L3, AUH, AUNIP, AUP1, AURKA, AURKAIP1, AURKB, AURKC, AUTS2, AVEN, AVIL, AVL9, AVPI1, AVPR1A, AVPR1B, AVPR2, AWAT2, AXDND1, AXIN1, AXIN2, AXL, AZI2, AZIN1, AZIN2, AZU1,
B2M, B3GALNT1, B3GALNT2, B3GALT2, B3GALT4, B3GALT5, B3GALT6, B3GAT1, B3GAT2, B3GAT3, B3GLCT, B3GNT2, B3GNT3, B3GNT4, B3GNT5, B3GNT7, B3GNT8, B3GNT9, B4GALNT1, B4GALNT2, B4GALNT3, B4GALNT4, B4GALT1, B4GALT2, B4GALT3,
B4GALT4, B4GALT5, B4GALT6, B4GALT7, B4GAT1, B9D1, B9D2, BAALC, BABAM1, BABAM2, BACE1, BACE2, BACH1, BACH2, BAD, BAG1, BAG2, BAG3, BAG4, BAG5, BAG6, BAHCC1, BAHD1, BAIAP2, BAIAP2L1,
BAIAP2L2, BAIAP3, BAK1, BAMBI, BANF1, BANK1, BANP, BAP1, BAP18, BARD1, BARHL1, BARHL2, BARX1, BARX2, BASP1, BATF, BATF2, BATF3, BAX, BAZ1A, BAZ1B, BAZ2A, BAZ2B, BBC3, BBIP1,
BBLN, BBOF1, BBS1, BBS10, BBS12, BBS2, BBS4, BBS5, BBS7, BBS9, BBX, BCAM, BCAN, BCAP29, BCAP31, BCAR1, BCAR3, BCAS1, BCAS2, BCAS3, BCAS4, BCAT1, BCAT2, BCCIP, BCDIN3D,
BCHE, BCKDHA, BCKDHB, BCKDK, BCL10, BCL11A, BCL11B, BCL2, BCL2A1, BCL2L1, BCL2L10, BCL2L11, BCL2L12, BCL2L13, BCL2L2, BCL3, BCL6, BCL6B, BCL7A, BCL7B, BCL7C, BCL9, BCL9L, BCLAF1, BCLAF3,
BCO1, BCO2, BCOR, BCORL1, BCR, BCS1L, BDH1, BDH2, BDKRB1, BDKRB2, BDNF, BDP1, BEAN1, BECN1, BECN2, BEGAIN, BEND2, BEND3, BEND4, BEND5, BEND6, BEND7, BEST1, BEST2, BEST3,
BET1, BET1L, BEX1, BEX2, BEX3, BEX4, BEX5, BFAR, BFSP1, BFSP2, BGLAP, BGN, BHLHA15, BHLHA9, BHLHE22, BHLHE23, BHLHE40, BHLHE41, BHMT, BHMT2, BICC1, BICD1, BICD2, BICDL1, BICDL2,
BICRA, BICRAL, BID, BIK, BIN1, BIN2, BIN3, BIRC2, BIRC3, BIRC5, BIRC6, BIRC7, BIVM, BKGD, BLACE, BLCAP, BLK, BLM, BLMH, BLNK, BLOC1S1, BLOC1S2, BLOC1S3, BLOC1S4, BLOC1S5,
BLOC1S5-TXNDC5, BLOC1S6, BLTP1, BLTP2, BLTP3A, BLTP3B, BLVRA, BLVRB, BLZF1, BMAL1, BMAL2, BMERB1, BMF, BMI1, BMP1, BMP2, BMP2K, BMP3, BMP4, BMP6, BMP7, BMP8A, BMP8B, BMPER, BMPR1A,
BMPR1B, BMPR2, BMS1, BMX, BNC1, BNC2, BNIP1, BNIP2, BNIP3, BNIP3L, BNIP5, BNIPL, BOC, BOD1, BOD1L1, BOD1L2, BOK, BOLA1, BOLA2, BOLA3, BOLL, BOP1, BORA, BORCS5, BORCS7,
BORCS7-ASMT, BORCS8, BPGM, BPHL, BPI, BPIFB1, BPIFB2, BPIFB4, BPIFB6, BPNT1, BPNT2, BPTF, BRAF, BRAP, BRAT1, BRCA1, BRCA2, BRCC3, BRD1, BRD10, BRD2, BRD3, BRD3OS, BRD4, BRD7,
BRD8, BRD9, BRDT, BRF1, BRF2, BRI3, BRI3BP, BRICD5, BRINP1, BRINP2, BRINP3, BRIP1, BRIX1, BRK1, BRME1, BRMS1, BRMS1L, BROX, BRPF1, BRPF3, BRSK1, BRSK2, BRWD1, BRWD3, BSCL2,
BSDC1, BSG, BSN, BSPRY, BST1, BST2, BSX, BTAF1, BTBD1, BTBD10, BTBD16, BTBD17, BTBD19, BTBD2, BTBD3, BTBD6, BTBD7, BTBD8, BTBD9, BTD, BTF3, BTF3L4, BTG1, BTG2, BTG3,
BTG4, BTK, BTLA, BTN1A1, BTN2A1, BTN2A2, BTN3A1, BTN3A2, BTN3A3, BTNL8, BTNL9, BTRC, BUB1, BUB1B, BUB3, BUD13, BUD23, BUD31, BYSL, BZW1, BZW2, C10orf105, C10orf143, C10orf53, C10orf55,
C10orf62, C10orf67, C10orf90, C11orf16, C11orf21, C11orf24, C11orf42, C11orf52, C11orf65, C11orf68, C11orf71, C11orf87, C11orf91, C11orf96, C11orf97, C11orf98, C12orf42, C12orf43, C12orf56, C12orf57, C12orf60, C12orf76, C13orf46, C14orf119, C14orf132,
C14orf180, C14orf39, C14orf93, C15orf40, C15orf61, C15orf62, C16orf46, C16orf54, C16orf86, C16orf89, C16orf95, C17orf100, C17orf107, C17orf113, C17orf58, C17orf67, C17orf75, C18orf21, C18orf32, C18orf54, C18orf63, C19orf12, C19orf25, C19orf33, C19orf38,
C19orf44, C19orf47, C19orf48P, C19orf53, C19orf67, C19orf73, C19orf81, C19orf84, C1D, C1GALT1, C1GALT1C1, C1GALT1C1L, C1orf105, C1orf116, C1orf122, C1orf141, C1orf146, C1orf159, C1orf162, C1orf167, C1orf174, C1orf198, C1orf21, C1orf210, C1orf216,
C1orf226, C1orf35, C1orf50, C1orf52, C1orf53, C1orf54, C1orf56, C1orf74, C1orf87, C1orf94, C1QA, C1QB, C1QBP, C1QL1, C1QL2, C1QL3, C1QL4, C1QTNF1, C1QTNF12, C1QTNF2, C1QTNF3, C1QTNF5, C1QTNF6, C1QTNF8, C1QTNF9B,
C1R, C1RL, C1S, C2, C20orf144, C20orf203, C20orf204, C20orf96, C21orf58, C21orf91, C22orf23, C22orf39, C22orf42, C22orf46P, C2CD2, C2CD2L, C2CD3, C2CD4A, C2CD4B, C2CD4C, C2CD5, C2orf15, C2orf42, C2orf68, C2orf69,
C2orf72, C2orf76, C2orf80, C2orf81, C2orf92, C3, C3AR1, C3orf18, C3orf22, C3orf38, C3orf52, C3orf62, C3orf70, C3orf80, C3orf85, C3orf86P, C4BPA, C4orf33, C4orf36, C4orf46, C4orf50, C5AR1, C5AR2, C5orf15, C5orf22,
C5orf24, C5orf34, C5orf52, C5orf58, C5orf63, C6orf120, C6orf132, C6orf136, C6orf141, C6orf15, C6orf47, C6orf52, C6orf58, C6orf62, C6orf89, C7orf25, C7orf57, C8G, C8orf33, C8orf34, C8orf44, C8orf48, C8orf58, C8orf74, C8orf76,
C8orf82, C8orf88, C9, C9orf152, C9orf153, C9orf40, C9orf43, C9orf72, C9orf78, C9orf85, CA1, CA10, CA11, CA12, CA13, CA14, CA2, CA3, CA4, CA5B, CA6, CA7, CA8, CA9, CAAP1,
CAB39, CAB39L, CABCOCO1, CABIN1, CABLES1, CABLES2, CABP1, CABP2, CABP4, CABP7, CABYR, CACFD1, CACHD1, CACNA1A, CACNA1B, CACNA1C, CACNA1D, CACNA1E, CACNA1F, CACNA1G, CACNA1H, CACNA1I, CACNA1S, CACNA2D1, CACNA2D2,
CACNA2D3, CACNA2D4, CACNB1, CACNB2, CACNB3, CACNB4, CACNG1, CACNG2, CACNG4, CACNG5, CACNG6, CACNG7, CACNG8, CACTIN, CACUL1, CACYBP, CAD, CADM1, CADM2, CADM3, CADM4, CADPS, CADPS2, CAGE1, CALB1,
CALB2, CALCA, CALCB, CALCOCO1, CALCOCO2, CALCR, CALCRL, CALD1, CALHM2, CALHM3, CALHM5, CALHM6, CALM1, CALM2, CALM3, CALML4, CALML6, CALN1, CALR, CALR3, CALU, CALY, CAMK1, CAMK1D, CAMK1G,
CAMK2A, CAMK2B, CAMK2D, CAMK2G, CAMK2N1, CAMK2N2, CAMK4, CAMKK1, CAMKK2, CAMKMT, CAMKV, CAMLG, CAMP, CAMSAP1, CAMSAP2, CAMSAP3, CAMTA1, CAMTA2, CAND1, CAND2, CANT1, CANX, CAP1, CAP2, CAPG,
CAPN1, CAPN10, CAPN11, CAPN12, CAPN13, CAPN14, CAPN15, CAPN2, CAPN3, CAPN5, CAPN7, CAPN8, CAPN9, CAPNS1, CAPRIN1, CAPRIN2, CAPS, CAPS2, CAPZA1, CAPZA2, CAPZB, CARD10, CARD11, CARD14, CARD16,
CARD19, CARD6, CARD8, CARD9, CARF, CARHSP1, CARINH, CARM1, CARMIL1, CARMIL2, CARMIL3, CARNMT1, CARNS1, CARS1, CARS2, CARTPT, CASC3, CASD1, CASK, CASKIN1, CASKIN2, CASP1, CASP10, CASP2, CASP3,
CASP4, CASP5, CASP6, CASP7, CASP8, CASP9, CASQ2, CASR, CASS4, CAST, CASTOR1, CASTOR2, CASTOR3P, CASZ1, CAT, CATSPER1, CATSPER2, CATSPER4, CATSPERB, CATSPERD, CATSPERE, CATSPERG, CATSPERQ, CATSPERT, CAV1,
CAV2, CAV3, CAVIN3, CBARP, CBFA2T2, CBFA2T3, CBFB, CBL, CBLB, CBLL1, CBLN1, CBLN2, CBLN3, CBR1, CBR4, CBX1, CBX2, CBX3, CBX4, CBX5, CBX6, CBX7, CBX8, CBY1, CC2D1A,
CC2D1B, CC2D2A, CC2D2B, CCAR1, CCAR2, CCBE1, CCDC102A, CCDC102B, CCDC106, CCDC107, CCDC110, CCDC112, CCDC116, CCDC117, CCDC12, CCDC120, CCDC121, CCDC122, CCDC124, CCDC125, CCDC126, CCDC127, CCDC13, CCDC134, CCDC136,
CCDC137, CCDC138, CCDC14, CCDC142, CCDC144A, CCDC144NL, CCDC146, CCDC148, CCDC149, CCDC15, CCDC150, CCDC152, CCDC154, CCDC157, CCDC158, CCDC159, CCDC160, CCDC163, CCDC166, CCDC167, CCDC169, CCDC17, CCDC170, CCDC171, CCDC172,
CCDC174, CCDC175, CCDC178, CCDC18, CCDC180, CCDC181, CCDC183, CCDC184, CCDC186, CCDC187, CCDC188, CCDC191, CCDC192, CCDC194, CCDC197, CCDC22, CCDC24, CCDC25, CCDC28A, CCDC28A-AS1, CCDC28B, CCDC3, CCDC30, CCDC32, CCDC33,
CCDC34, CCDC38, CCDC39, CCDC40, CCDC42, CCDC43, CCDC47, CCDC50, CCDC51, CCDC57, CCDC59, CCDC6, CCDC60, CCDC61, CCDC62, CCDC63, CCDC66, CCDC68, CCDC69, CCDC7, CCDC71, CCDC71L, CCDC73, CCDC74A, CCDC74B,
CCDC77, CCDC78, CCDC8, CCDC80, CCDC81, CCDC82, CCDC83, CCDC85A, CCDC85B, CCDC85C, CCDC86, CCDC87, CCDC88A, CCDC88B, CCDC88C, CCDC9, CCDC90B, CCDC91, CCDC92, CCDC93, CCDC97, CCDC9B, CCER1, CCER2, CCHCR1,
CCIN, CCK, CCKBR, CCL1, CCL17, CCL2, CCL21, CCL22, CCL23, CCL24, CCL25, CCL28, CCL3, CCL3L1, CCL4, CCL4L1, CCL5, CCL8, CCM2, CCM2L, CCN1, CCN2, CCN3, CCN5, CCN6,
CCNA1, CCNA2, CCNB1, CCNB1IP1, CCNB2, CCNB3, CCNC, CCND1, CCND2, CCND3, CCNDBP1, CCNE1, CCNE2, CCNF, CCNG1, CCNG2, CCNH, CCNI, CCNI2, CCNJ, CCNJL, CCNK, CCNL1, CCNL2, CCNO,
CCNP, CCNQ, CCNT1, CCNT2, CCNY, CCNYL1, CCP110, CCPG1, CCR1, CCR10, CCR2, CCR3, CCR4, CCR5, CCR6, CCR7, CCR9, CCRL2, CCS, CCSAP, CCSER1, CCSER2, CCT2, CCT3, CCT4,
CCT5, CCT6A, CCT6B, CCT7, CCT8, CCZ1, CCZ1B, CD101, CD109, CD14, CD151, CD160, CD163, CD163L1, CD164, CD164L2, CD177, CD180, CD19, CD1C, CD1D, CD1E, CD2, CD200, CD200R1,
CD209, CD22, CD226, CD24, CD244, CD247, CD248, CD27, CD274, CD276, CD28, CD2AP, CD2BP2, CD300A, CD300C, CD300E, CD300LB, CD300LD, CD300LF, CD300LG, CD302, CD320, CD33, CD34, CD36,
CD37, CD38, CD3D, CD3G, CD4, CD40, CD44, CD46, CD47, CD48, CD5, CD52, CD53, CD55, CD58, CD59, CD6, CD63, CD68, CD69, CD7, CD70, CD72, CD74, CD79A,
CD79B, CD80, CD81, CD82, CD83, CD84, CD86, CD8A, CD8B, CD9, CD93, CD96, CD99, CD99L2, CDA, CDADC1, CDAN1, CDC123, CDC14A, CDC14B, CDC16, CDC20, CDC20B, CDC23, CDC25A,
CDC25B, CDC25C, CDC26, CDC27, CDC34, CDC37, CDC37L1, CDC40, CDC42, CDC42BPA, CDC42BPB, CDC42BPG, CDC42EP1, CDC42EP2, CDC42EP3, CDC42EP4, CDC42EP5, CDC42SE1, CDC42SE2, CDC45, CDC50A, CDC50B, CDC5L, CDC6, CDC7,
CDC73, CDCA2, CDCA3, CDCA4, CDCA5, CDCA7, CDCA7L, CDCA8, CDCP1, CDCP2, CDH1, CDH10, CDH11, CDH12, CDH13, CDH15, CDH16, CDH17, CDH18, CDH2, CDH20, CDH22, CDH23, CDH24, CDH26,
CDH3, CDH4, CDH5, CDH6, CDH7, CDH8, CDHR1, CDHR2, CDHR3, CDHR4, CDHR5, CDIN1, CDIP1, CDIPT, CDK1, CDK10, CDK11A, CDK11B, CDK12, CDK13, CDK14, CDK16, CDK17, CDK18, CDK19,
CDK2, CDK20, CDK2AP1, CDK2AP2, CDK3, CDK4, CDK5, CDK5R1, CDK5RAP1, CDK5RAP2, CDK5RAP3, CDK6, CDK7, CDK8, CDK9, CDKAL1, CDKL1, CDKL2, CDKL3, CDKL5, CDKN1A, CDKN1B, CDKN1C, CDKN2A, CDKN2AIP,
CDKN2B, CDKN2C, CDKN2D, CDKN3, CDNF, CDO1, CDON, CDPF1, CDR2, CDR2L, CDRT4, CDS1, CDS2, CDT1, CDV3, CDX1, CDX2, CDYL, CDYL2, CEACAM1, CEACAM16, CEACAM18, CEACAM19, CEACAM20, CEACAM21,
CEACAM3, CEACAM4, CEACAM7, CEACAM8, CEBPA, CEBPB, CEBPE, CEBPG, CEBPZ, CEBPZOS, CECR2, CELA1, CELA3B, CELF1, CELF2, CELF3, CELF4, CELF5, CELF6, CELSR1, CELSR2, CELSR3, CEMIP, CEMIP2, CEMP1,
CENATAC, CEND1, CENPA, CENPB, CENPBD1P, CENPC, CENPE, CENPF, CENPH, CENPI, CENPK, CENPL, CENPM, CENPN, CENPO, CENPP, CENPQ, CENPS, CENPS-CORT, CENPT, CENPU, CENPV, CENPVL3, CENPW, CENPX,
CEP104, CEP112, CEP120, CEP128, CEP131, CEP135, CEP15, CEP152, CEP162, CEP164, CEP170, CEP170B, CEP19, CEP192, CEP20, CEP250, CEP290, CEP295, CEP295NL, CEP350, CEP41, CEP43, CEP44, CEP55, CEP57,
CEP57L1, CEP63, CEP68, CEP70, CEP72, CEP76, CEP78, CEP83, CEP85, CEP85L, CEP89, CEP95, CEP97, CEPT1, CERCAM, CERK, CERKL, CERS1, CERS2, CERS3, CERS4, CERS5, CERS6, CERT1, CES1,
CES2, CES3, CES4A, CES5A, CETN1, CETN2, CETN3, CETP, CFAP100, CFAP107, CFAP119, CFAP144, CFAP157, CFAP161, CFAP184, CFAP20, CFAP206, CFAP20DC, CFAP210, CFAP221, CFAP251, CFAP263, CFAP276, CFAP298, CFAP298-TCP10L,
CFAP299, CFAP300, CFAP36, CFAP410, CFAP418, CFAP43, CFAP44, CFAP45, CFAP46, CFAP47, CFAP52, CFAP53, CFAP54, CFAP57, CFAP58, CFAP61, CFAP65, CFAP68, CFAP69, CFAP70, CFAP73, CFAP74, CFAP77, CFAP90, CFAP91,
CFAP92, CFAP95, CFAP96, CFAP97, CFAP97D1, CFAP97D2, CFAP99, CFB, CFD, CFDP1, CFL1, CFL2, CFLAR, CFP, CFTR, CGA, CGAS, CGB1, CGB2, CGB7, CGGBP1, CGN, CGNL1, CGREF1, CGRRF1,
CH25H, CHAC1, CHAC2, CHAD, CHADL, CHAF1A, CHAF1B, CHAMP1, CHAT, CHCHD1, CHCHD10, CHCHD2, CHCHD3, CHCHD4, CHCHD5, CHCHD6, CHCHD7, CHCT1, CHD1, CHD1L, CHD2, CHD3, CHD4, CHD5, CHD6,
CHD7, CHD8, CHD9, CHDH, CHEK1, CHEK2, CHERP, CHFR, CHGA, CHGB, CHI3L1, CHI3L2, CHIC1, CHIC2, CHID1, CHIT1, CHKA, CHKB, CHKB-CPT1B, CHL1, CHLSN, CHM, CHML, CHMP1A, CHMP1B,
CHMP2A, CHMP2B, CHMP3, CHMP4A, CHMP4B, CHMP4C, CHMP5, CHMP6, CHMP7, CHN1, CHN2, CHODL, CHORDC1, CHP1, CHP2, CHPF, CHPF2, CHPT1, CHRAC1, CHRD, CHRDL1, CHRDL2, CHRM1, CHRM3, CHRNA1,
CHRNA10, CHRNA2, CHRNA3, CHRNA4, CHRNA5, CHRNA6, CHRNA7, CHRNA9, CHRNB1, CHRNB2, CHRNB4, CHRND, CHRNE, CHST1, CHST10, CHST11, CHST12, CHST13, CHST14, CHST15, CHST2, CHST3, CHST5, CHST6, CHST7,
CHST8, CHST9, CHSY1, CHSY3, CHTF18, CHTF8, CHTOP, CHUK, CHURC1, CHURC1-FNTB, CIAO1, CIAO2A, CIAO2B, CIAO3, CIAPIN1, CIART, CIB1, CIB2, CIB3, CIB4, CIBAR1, CIBAR2, CIC, CIDEA, CIDEB,
CIDEC, CIITA, CILK1, CILP, CILP2, CIMAP1B, CIMAP1C, CIMAP1D, CIMAP2, CIMAP3, CIMIP1, CIMIP2B, CIMIP2C, CIMIP4, CIMIP5, CIMIP6, CINP, CIP2A, CIPC, CIRBP, CIROP, CIROZ, CIRSR, CISD1, CISD2,
CISD3, CISH, CIT, CITED1, CITED2, CITED4, CIZ1, CKAP2, CKAP2L, CKAP4, CKAP5, CKB, CKLF, CKLF-CMTM1, CKM, CKMT2, CKS1B, CKS2, CLASP1, CLASP2, CLASRP, CLBA1, CLC, CLCC1, CLCF1,
CLCN1, CLCN2, CLCN3, CLCN4, CLCN5, CLCN6, CLCN7, CLCNKA, CLCNKB, CLDN1, CLDN10, CLDN11, CLDN12, CLDN14, CLDN15, CLDN16, CLDN18, CLDN19, CLDN2, CLDN23, CLDN3, CLDN34, CLDN4, CLDN5, CLDN6,
CLDN7, CLDND1, CLDND2, CLEC10A, CLEC11A, CLEC12A, CLEC14A, CLEC16A, CLEC17A, CLEC1A, CLEC20A, CLEC2A, CLEC2B, CLEC2D, CLEC2L, CLEC3B, CLEC4A, CLEC4C, CLEC4D, CLEC4E, CLEC4G, CLEC5A, CLEC6A, CLEC7A, CLEC9A,
CLECL1, CLGN, CLHC1, CLIC1, CLIC3, CLIC4, CLIC5, CLINT1, CLIP1, CLIP2, CLIP3, CLIP4, CLK1, CLK2, CLK3, CLK4, CLMB, CLMN, CLMP, CLN3, CLN5, CLN6, CLN8, CLNK, CLNS1A,
CLOCK, CLP1, CLPB, CLPP, CLPS, CLPSL1, CLPSL2, CLPTM1, CLPTM1L, CLPX, CLRN1, CLSPN, CLSTN1, CLSTN2, CLSTN3, CLTA, CLTB, CLTC, CLTCL1, CLU, CLUH, CLUL1, CLVS1, CLVS2, CLXN,
CLYBL, CMAS, CMBL, CMC1, CMC2, CMC4, CMIP, CMKLR1, CMPK1, CMPK2, CMSS1, CMTM1, CMTM2, CMTM3, CMTM4, CMTM5, CMTM6, CMTM7, CMTM8, CMTR1, CMTR2, CMYA5, CNBD2, CNBP, CNDP1,
CNDP2, CNEP1R1, CNFN, CNGA1, CNGA2, CNGA3, CNGA4, CNGB1, CNIH1, CNIH2, CNIH3, CNIH4, CNKSR1, CNKSR2, CNKSR3, CNMD, CNN1, CNN2, CNN3, CNNM2, CNNM3, CNNM4, CNOT1, CNOT10, CNOT11,
CNOT12, CNOT2, CNOT3, CNOT4, CNOT6, CNOT6L, CNOT7, CNOT8, CNOT9, CNP, CNPPD1, CNPY1, CNPY2, CNPY3, CNPY4, CNR1, CNR2, CNRIP1, CNST, CNTD1, CNTFR, CNTLN, CNTN1, CNTN2, CNTN4,
CNTN5, CNTNAP1, CNTNAP2, CNTNAP3, CNTNAP3B, CNTNAP5, CNTRL, CNTROB, COA1, COA3, COA4, COA5, COA6, COA7, COA8, COASY, COBLL1, COCH, COG1, COG2, COG3, COG4, COG5, COG6, COG7,
COG8, COIL, COL11A1, COL11A2, COL12A1, COL13A1, COL14A1, COL15A1, COL16A1, COL17A1, COL18A1, COL19A1, COL1A1, COL1A2, COL20A1, COL21A1, COL22A1, COL23A1, COL24A1, COL25A1, COL26A1, COL27A1, COL2A1, COL4A1, COL4A2,
COL4A3, COL4A4, COL5A1, COL5A2, COL5A3, COL6A1, COL6A2, COL6A3, COL7A1, COL8A1, COL8A2, COL9A1, COL9A2, COL9A3, COLEC11, COLEC12, COLGALT1, COLGALT2, COLQ, COMMD1, COMMD10, COMMD2, COMMD3, COMMD3-BMI1, COMMD4,
COMMD5, COMMD6, COMMD7, COMMD8, COMMD9, COMT, COMTD1, COP1, COPA, COPB1, COPB2, COPE, COPG1, COPG2, COPRS, COPS2, COPS3, COPS4, COPS5, COPS6, COPS7A, COPS7B, COPS8, COPS9, COPZ1,
COPZ2, COQ10A, COQ10B, COQ2, COQ3, COQ4, COQ5, COQ6, COQ7, COQ8A, COQ8B, COQ9, CORIN, CORO1A, CORO1B, CORO1C, CORO2A, CORO2B, CORO6, CORO7, CORO7-PAM16, CORT, COTL1, COX10, COX11,
COX14, COX15, COX16, COX17, COX18, COX19, COX20, COX4I1, COX4I2, COX5A, COX5B, COX6A1, COX6A2, COX6B1, COX6B2, COX6C, COX7A2, COX7A2L, COX7B, COX7C, COX8A, COX8C, COXFA4, COXFA4L2, COXFA4L3,
CPA1, CPA5, CPA6, CPAMD8, CPAP, CPB1, CPD, CPE, CPEB1, CPEB2, CPEB3, CPEB4, CPED1, CPLANE1, CPLANE2, CPLX1, CPLX2, CPM, CPN1, CPN2, CPNE1, CPNE2, CPNE3, CPNE4, CPNE5,
CPNE6, CPNE7, CPNE8, CPNE9, CPOX, CPPED1, CPQ, CPS1, CPSF1, CPSF2, CPSF3, CPSF4, CPSF4L, CPSF6, CPSF7, CPT1A, CPT1B, CPT1C, CPT2, CPTP, CPVL, CPXCR1, CPXM1, CPXM2, CPZ,
CR1, CR1L, CR2, CRABP1, CRABP2, CRACD, CRACDL, CRACR2A, CRACR2B, CRADD, CRAMP1, CRAT, CRB1, CRB2, CRB3, CRBN, CRCP, CREB1, CREB3, CREB3L1, CREB3L2, CREB3L3, CREB3L4, CREB5, CREBBP,
CREBL2, CREBRF, CREBZF, CREG1, CREG2, CRELD1, CRELD2, CREM, CRHBP, CRHR1, CRHR2, CRIM1, CRIP1, CRIP2, CRIP3, CRIPAK, CRIPT, CRIPTO, CRISP2, CRISP3, CRISPLD1, CRISPLD2, CRK, CRKL, CRLF1,
CRLF2, CRLF3, CRLS1, CRMP1, CRNKL1, CROCC, CROCC2, CROT, CRPPA, CRTAC1, CRTAM, CRTAP, CRTC1, CRTC2, CRTC3, CRX, CRY1, CRY2, CRYAB, CRYBA1, CRYBA2, CRYBB3, CRYBG1, CRYBG2, CRYBG3,
CRYGD, CRYGN, CRYGS, CRYL1, CRYM, CRYZ, CRYZL1, CS, CSAD, CSDC2, CSDE1, CSE1L, CSF1, CSF1R, CSF2, CSF2RA, CSF2RB, CSF3, CSF3R, CSGALNACT1, CSGALNACT2, CSHL1, CSK, CSKMT, CSMD1,
CSMD2, CSMD3, CSNK1A1, CSNK1D, CSNK1E, CSNK1G1, CSNK1G2, CSNK1G3, CSNK2A1, CSNK2A2, CSNK2B, CSPG4, CSPG5, CSPP1, CSRNP1, CSRNP2, CSRNP3, CSRP1, CSRP2, CSRP3, CST3, CST7, CST9, CSTA, CSTB,
CSTF1, CSTF2, CSTF2T, CSTF3, CSTPP1, CT55, CT62, CT83, CTAG2, CTAGE1, CTBP1, CTBP2, CTBS, CTC1, CTCF, CTCFL, CTDNEP1, CTDP1, CTDSP1, CTDSP2, CTDSPL, CTDSPL2, CTF1, CTH, CTHRC1
